Set: REACTOME_CS_DS_DEGRADATION
Species: Homo sapiens
Database: MSigDB 2026.2.Hs, Reactome pathways
Description: CS/DS degradation
Exact source: R-HSA-2024101

Members (20):
- HEXB (hexosaminidase subunit beta)
- GLB1 (galactosidase beta 1)
- HYAL1 (hyaluronidase 1)
- GLB1L3 (galactosidase beta 1 like 3)
- CSPG4 (chondroitin sulfate proteoglycan 4)
- BGN (biglycan)
- IDS (iduronate 2-sulfatase)
- HEXA (hexosaminidase subunit alpha)
- IDUA (alpha-L-iduronidase)
- HYAL4 (hyaluronidase 4)
- CSPG5 (chondroitin sulfate proteoglycan 5)
- NCAN (neurocan)
- DCN (decorin)
- ARSB (arylsulfatase B)
- GLB1L2 (galactosidase beta 1 like 2)
- GLB1L (galactosidase beta 1 like)
- BCAN (brevican)
- HYAL3 (hyaluronidase 3)
- GUSB (glucuronidase beta)
- VCAN (versican)
